Organism: Mus musculus
Source: Enrichr library Allen Brain Atlas
Set type: genes expressed above or below the brain average in a brain structure
Resource: http://www.brain-map.org/

Up-regulated or higher (301):
Grp, Acadl, Adamts2, Adora3, Aida, Aktip, Alkbh6, Amigo2, Amigo3, Apln, Apoh, Aqp2, Arl10, Arl4c, Asb4, Atp2a3, Atp6v1g3, Avil, Baz2b, Best1, Bnc2, Btbd2, Btnl9, C11ORF74, C1ORF112,
C21ORF2, C3ORF14, C3ORF58, C5ORF15, C5ORF63, C9ORF89, Calcb, Calcr, Casq2, Cbfb, Cbln1, Cbln3, CCT8L2, Cd151, Cdc7, Cdx4, Cep295nl, Cfl2, Chd7, Chst8, Cited1, CLCA4, Clcn6, Col18a1, Coxfa4l2,
Crebl2, Crygb, Crygn, Gip, Cxxc4, Cygb, Cyth4, Dbh, Dcaf15, Ddx51, Degs1, Dennd1b, Dgcr2, Dhtkd1, Diaph1, Dnajc12, Dnttip1, Dock11, Drd5, Dtwd2, DYNLT1, Egflam, En1, Enpp4, Ephb1,
Errfi1, Exph5, Fam107a, Fchsd1, Fchsd2, Fen1, Fgd1, Fignl1, Fto, Fyttd1, Gabrq, Gal, Gata3, Gdf3, Gdpd2, Ggps1, Ghrl, Gja5, Gjd3, Glra3, Gnai2, Gng13, Golim4, Gpc5, Gpld1,
Gpsm1, Gsdme, Hbegf, Hcfc1r1, Heatr5a, Hectd3, Hibch, Higd1a, Hjv, Hmcn1, Hmgcll1, Hpse, Hsdl1, Icmt, Igdcc4, Igsf10, Il12a, Iqcb1, Irx3, Irx4, Isl2, Itga8, Jag2, Kcnj1, Kcnk18,
Kcnk5, Klhl1, Klk10, Lbh, Lilrb4a, Lims1, LOC100507656, Lpcat2, Lrrc10b, Lrrc24, Lrrtm2, Lsm5, Mab21l1, Maoa, Mapkbp1, Mcam, Mcoln3, Mecp2, Mettl16, Mgat4c, Mms22l, Mnx1, Mogs, Mrap2, Mrgpre,
Mrpl10, Mrpl41, Msto1, Muc5b, Ncam1, Ndufb4, Nek3, Nenf, Neurod1, Neurod4, Nfatc2, Nfe2l3, Ngfr, Nhej1, Nipal1, Npnt, Nsd2, Nsun4, Nup210l, Nxph4, Oas2, Ogg1, Oprd1, Oprm1, Or4b1,
Ovgp1, P2ry13, Paip2b, Pard3b, Pax5, Pbx3, Pcbd1, Pcdhb3, Pcdhgc4, Pcgf5, Pcp2, Pdcl3, Peg10, Pfdn4, Pgm1, Phf8, Plpp4, Pnck, Polg2, Ppef1, Ppl, Prdx1, Prickle3, Prkaa1, Prr5l,
Ptger2, Ptov1, Ptprc, Pth, Rab9b, Rac3, Rbms3, Rcan3, Rgs17, Rhbdd3, Rimklb, Rpain, Rpgrip1l, Rps18, Rps20, RPS4Y1, Rundc3b, Rwdd2a, S100a1, S100a13, S100a14, S100a9, S1pr3, Sall2, Sarnp,
Scamp1, Scgb3a1, Scrib, Scrt2, Sdf2, Sem1, Shroom4, Six6, Slc10a4, Slc18a2, Slc29a2, Slc4a9, Slc6a2, Slc7a6, Slc7a7, Slc9a3, Smad9, Smarcal1, Spaca3, Spag11b, Sparc, Spats1, Spdef, Srpra, Stag2,
Stbd1, Stk17b, Sun3, Tacr1, Tacr2, Me1, Tcf7l1, Tecta, Timp4, Tjp2, Tmem117, Tmem132c, Tmem150b, Tmem86b, Tmx3, Tnks, Top1mt, Trhr, Trim14, Trim36, Tsen15, Tsks, Tspan12, Ttc23l, Tuft1,
Tyrp1, Ubd, Ube2u, Ube3d, Ubfd1, Ubr1, Unc5cl, Upp2, Usp6nl, Usp9x, Vsx1, Washc4, Wdfy2, Wdr54, Wdr59, Wtap, Zcchc2, Zcchc4, Zdhhc1, Zfp219, Zfp526, Zik1, Zmat1, Zmym1, ZNF449,
ZNF483

Down-regulated or lower (300):
Aadac, Abl2, Acot8, Acvr1c, Adamts20, Aknad1, Akr1d1, Aldh3b1, Alg9, Alkbh8, Alpi, Angel2, Ankrd1, Ankrd34a, Ano2, Anxa13, Ap4m1, Apcs, Arid5a, Arl15, Arx, Asb15, Ascl2, Axl, Azin1,
Bhmt, Bnip2, Btk, C10ORF11, C10ORF62, C12ORF60, C14ORF39, C1d, C1ORF85, C1QTNF9B, C3ORF52, Casp7, Casp8ap2, Ccdc78, Ccnb2, Ccnd1, Ccnj, Cct6b, Cd46, Cdc14b, Cenph, Cfb, Ciao3, Cimap1c, Cinp,
Cish, Ckap2l, Clcc1, Clec4g, Cnga1, Cnga4, Cnot6l, Cnot8, Col19a1, COMMD3-BMI1, Cop1, Coq8b, Cpa5, Crabp2, Crhr2, Crym, Csrnp2, Cst11, Cxcl10, Cxcr4, CYP3A5, Cyth2, Cyyr1, DEFB116, Dennd10,
Dhx8, Dmbt1, Dph3, Dpm3, Efcab7, Egr4, Eif2s1, Enox1, Enpp3, Epcam, Eps8l2, Epsti1, Ercc8, Exoc5, Farp2, Fcgr2b, Fgf15, Fgf3, Fjx1, Foxg1, Fxyd1, Fzd2, Galnt4, Gas2l3, Gask1a,
Gbp7, Gemin5, Gngt1, Gp6, Gpa33, Gpatch8, Gpc4, Gprasp3, Gpx8, Gsto2, Gtf3c5, Hacd4, Hao2, Hdgfl2, Hgfac, Hpx, Hrh4, Ifi35, Il13ra1, Il34, Il4, Irf4, Islr2, Itgam, Itih1,
Kcnh6, KIAA1751, Klhl21, Kprp, Krt15, Krt17, Lair1, Lama4, Lancl2, Limk1, Lin9, Llgl2, Lman1l, Lmo7, LOC101929327, Lpar5, Magt1, Maml3, Map3k10, Mapk1ip1l, Mb, Mc3r, Med27, Med7, Mettl22,
Mfsd2b, Mia2, Mical1, Mical2, Mixl1, Mkrn1, Mpzl2, Mpzl3, Mrps31, Mtfr1, Mtmr10, Musk, Myl12b, Myod1, Myom3, Naa16, Nck2, Ndc80, Nectin2, Nemp1, Neurl2, Neurl4, Npm3, Nrarp, Nsun6,
Nt5e, Nufip1, OR1L6, Or2t6, OR2T8, OR4C45, Or51f2, Or56a3, Or8d4, Pag1, Peli1, Pex11a, Phf7, Pigw, Pkd1l2, Pkn2, Pkp4, Plac1, Plb1, Plek, Plek2, Plpp2, Pnrc2, Pou2af3, Pou4f3,
Ppef2, Ppp1ca, Prg2, Prox1, Prpf40b, Prps1l1, Prpsap1, Prrx1, Qprt, Rad51ap1, Ramp1, Ramp2, Rbm4b, Rcc1l, Rfc4, Rfx3, Rhobtb2, Riok1, Rnf121, Rnf186, Rnf2, Ros1, Rpl3l, Rpp21, Rtn4rl1,
Sds, Scgb3a2, Sec16a, Sec63, Sectm1b, Sft2d2, Sh3yl1, Shmt1, Sidt1, Gda, Slc25a32, Slc26a2, Slc2a4, Slc2a9, Slc44a3, Slc4a1, Lat2, Slpi, Sltm, Smtnl2, Spag16, Spryd4, Srbd1, Srpx2, Sspn,
Surf6, Tagln2, Tapbpl, Tas2r146-ps1, TAS2R40, Tbck, Tent5b, Terb1, Tex28, Tfap2d, Tgm6, Thrb, Ticam1, Timm22, Timp1, Tlr9, Tmed6, Tmem119, Tmem160, Tmem209, Tmem79, Tnfaip2, Tnfaip8l1, Tnfsf18, Tpd52l1,
Tram2, Trem1, Trib3, Trip13, Trpm6, Twf2, Ube2t, Ubl4a, Ugt3a1, Ulbp1, Unc5d, Uqcrq, Utp15, Vangl1, Vkorc1, Vma22, Vps54, Wdr74, Wdr86, Wfdc5, Wipf1, Wnt16, Xkr8, Zfp579, ZNF623

Gene list: Parabrachial nucleus
